Transcription factor: SMAD5 (SMAD family member 5)
Species: Homo sapiens
Database: ChEA3 tissue library, upper GI
Content: genes co-expressed with the factor in samples of this tissue

Co-expressed genes (300):
TP53, RPL23AP46, PDGFRA, HSD17B2, RPS3AP30, FABP5P1, NMNAT1P1, RP11-326E7.1, RP11-93K22.1, FABP5P10, SKP1P1, USP8P1, OTOG, FREM1, SDAD1P1, H3C9P, CCDC102B, GOLGA8Q, POGLUT3, RP5-859M6.1, RP11-266I3.1, SALL1, GDAP2, EID2B, ADGRL3,
EDNRB, JPH1, RPL10P1, BCLAF1, ATP5MC1, RP11-437B10.1, ACSM3, ZNF385D, SEMA4D, TCF7L1, SEPSECS, COL4A5, LAMA4, GPSM3, RP1-309K20.6, SPATA1, ACTR10, IL15, RPL23AP83, METTL4, CCL2, PEG10, NME4, DMTF1, ZNF69,
ZNF804A, ZNF766, HEMK2, SPHAR, RPL7P59, LIMCH1, KMT5B, AC138517.4, EPDR1, EDNRA, GNAI1, PLPPR4, STEAP1B, PCDH18, MTUS2, LTN1, COL21A1, MDM4, TESK2, FSTL1, OPCML, TTC28, PGRMC2, XCR1, PWWP3B,
EMP3, GPAT2, RARS2, LYPD4, POLI, VCAN, SPON1, NIT2, PHIP, CDK6, FLRT1, TRPC3, PON3, ENO4, CTD-3092A11.1, RBM22, SDHAF4, STC1, RBM7, HEPH, PLXDC2, GPC6, RP11-397P13.7, ETNK1, HOXA2,
RP11-795F19.5, COL14A1, EPHA3, TXNL1, SLC35E2A, VWC2, LIN28B, PCDH10, GTF2H2, CNTN3, POSTN, MAP7D3, EDIL3, RAB4A, RPL12P4, IZUMO2, ZEB2, JAGN1, PCP2, NID1, TMEM218, ADD3, CTD-2015H6.2, SLC9A9, OLFML3,
ARSJ, AC097713.5, DPY19L4, MFAP4, DCAF4, SNX13, PHB1P19, RP11-747I9.1, SPACA1, FNDC5, MAP3K12, WDR36, DIRAS3, FBXL7, SYCP1, ZNF781, HSPA8P1, BLTP1, RPL35AP19, ARRDC3, MTRNR2L12, ATP7A, RPL31, SLC12A8, ACSF2,
RPS8P3, MXRA8, RBM41, LMF1, FAM209A, GDF5-AS1, SLC13A4, HECTD2, RPL23AP59, RIPOR2, TUBA8, ZNF567, SRSF10, BTF3P7, CIRSR, KLHL24, MIB1, DAND5, RP11-64K12.1, COL3A1, CMTM5, CYGB, STARD9, RPL24, ATOSA,
DDX52, EPS8, FAT4, SEMA6A, CADPS2, CSNK1G3, MRPS17P1, RP11-570G20.1, DSEL, RPL24P4, BRCA2, MKRN2, LTBP4, BTN3A3, MAGED2, RPL11, RP11-275I14.2, CASK, GPM6B, DMXL2, KLHL23, SCARB2, RHOBTB3, ABI3BP, MET,
ZBTB10, LVRN, THUMPD2, PLPP3, ROBO2, COL23A1, COL1A2, ARSB, RHBDD1, YPEL5P2, NAPB, WDR35, UIMC1, FBXL3, GSTM2, LAPTM4A, ADAMTS2, RPS2P45, COL15A1, RP11-151H2.3, RP11-214N15.5, AC008264.4, H2AJ, POLG2, RPL35AP35,
SPRED1, CNTRL, OTUD7B, VRTN, CEP350, TMED11P, HNMT, APOL4, RPS27P20, NPFF, SEMA5A, BMP4, RPL23P11, DUTP8, ECD, LAYN, ST6GALNAC3, H2BC27P, RP11-317G22.2, SLC22A2, RYR3, MAGEE2, NFIB, DNAAF2, NKTR,
ARHGAP31, VWA7, SEC24D, CPED1, HRH2, RP11-490K7.4, SNRPCP8, RPL6, PRSS45P, ZNF518B, CDC73, RP11-674I16.2, CHRD, COL5A1, GTF2IRD2B, PLEKHH2, RP3-486I3.4, TSLIG1, FBN1, CDH11, RTL8C, AMPH, COL5A2, RP11-1070B7.1, SESN3,
NCOR1P1, PAG1, INSC, KLHL22, RP11-188C12.2, RPL23AP85, PSMA2P3, MTMR9LP, NMD3P1, MAP3K1, RP11-345J13.1, SACS, NOL7, VCAM1, RP11-200A13.2, AC027612.6, CTD-3035D6.1, ARID1B, PDE1A, CYBRD1, SGCD, ENPP6, TET1, EFS, MAN1A1
